Compound: AMG-706
Species: Homo sapiens
Database: DSigDB
Evidence: kinase inhibitor profiling, Kinome Scan panel

Targets (23):
- RET (ret proto-oncogene): Kd 14.0 nM; Kd 20.0 nM
- PDGFRA (platelet derived growth factor receptor alpha): Kd 10.0 nM
- EGFR (epidermal growth factor receptor): Kd 960.0 nM; Kd 1000.0 nM
- PDGFRB (platelet derived growth factor receptor beta): Kd 9.1 nM
- PTK6 (protein tyrosine kinase 6): Kd 1000.0 nM
- ABL1 (ABL proto-oncogene 1, non-receptor tyrosine kinase): Kd 680.0 nM; Kd 670.0 nM; Kd 910.0 nM
- KIT (KIT proto-oncogene, receptor tyrosine kinase): Kd 410.0 nM; Kd 1.3 nM; Kd 15.0 nM; Kd 3.2 nM
- DDR1 (discoidin domain receptor tyrosine kinase 1): Kd 260.0 nM
- LYN (LYN proto-oncogene, Src family tyrosine kinase): Kd 160.0 nM
- FLT4 (fms related receptor tyrosine kinase 4): Kd 9.7 nM
- RAF1 (Raf-1 proto-oncogene, serine/threonine kinase): Kd 880.0 nM
- FLT3 (fms related receptor tyrosine kinase 3): Kd 1000.0 nM; Kd 54.0 nM
- BRAF (B-Raf proto-oncogene, serine/threonine kinase): Kd 280.0 nM; Kd 630.0 nM
- KDR (kinase insert domain receptor): Kd 26.0 nM
- MAP3K19 (mitogen-activated protein kinase kinase kinase 19): Kd 200.0 nM
- FRK (fyn related Src family tyrosine kinase): Kd 99.0 nM
- FLT1 (fms related receptor tyrosine kinase 1): Kd 12.0 nM
- EPHA6 (EPH receptor A6): Kd 490.0 nM
- TNNI3K (TNNI3 interacting kinase): Kd 220.0 nM
- CSF1R (colony stimulating factor 1 receptor): Kd 5.6 nM
- MAP3K20 (mitogen-activated protein kinase kinase kinase 20): Kd 8.0 nM
- CIT (citron rho-interacting serine/threonine kinase): Kd 300.0 nM
- LCK (LCK proto-oncogene, Src family tyrosine kinase): Kd 360.0 nM
